# tricarboxylic acid cycle enzyme complex

Organism: Homo sapiens
Source: Harmonizome dataset GO Cellular Component Annotations 2015
Set type: cellular component

Any of the heteromeric enzymes that act in the TCA cycle. (Gene Ontology, GO_0045239)

Genes (11):
BCKDHA BCKDHB BCKDK DBT DHTKD1 DLST FH OGDH OGDHL SUCLG1 SUCLG2

Link: http://amigo.geneontology.org/amigo/term/GO:0045239
